# phospholipid-hydroperoxide glutathione peroxidase activity

Organism: Xenopus tropicalis
Source: Gene Ontology annotations
Aspect: molecular function
Evidence codes: IBA biological aspect of ancestor; IEA electronic annotation

Catalysis of the reaction: a hydroperoxy polyunsaturated fatty acid + 2 glutathione = a hydroxy polyunsaturated fatty acid + glutathione disulfide + H2O.

Genes annotated directly (1):
- gpx4 (glutathione peroxidase 4): enables, IEA; IBA

Identifier: GO:0047066
Parent terms: is a peroxidase activity
